microRNA set: lipoprotein lipase activator activity (GO:0060230)
Species: Homo sapiens
Database: miEAA, GO Annotations indirect mature

microRNAs (64):
hsa-miR-1470, hsa-miR-4727-5p, hsa-miR-764, hsa-miR-372-3p, hsa-miR-519d-3p, hsa-miR-520g-3p, hsa-miR-302b-3p, hsa-miR-552-3p, hsa-miR-6836-3p, hsa-miR-4780, hsa-miR-485-5p, hsa-miR-1178-3p, hsa-miR-335-5p, hsa-miR-93-5p, hsa-miR-4516, hsa-miR-6790-3p, hsa-miR-3165, hsa-miR-640, hsa-miR-6791-3p, hsa-miR-6778-3p, hsa-miR-6865-3p, hsa-miR-5001-3p, hsa-miR-6738-3p, hsa-miR-513a-5p, hsa-miR-3934-5p,
hsa-miR-378a-5p, hsa-miR-373-3p, hsa-miR-1197, hsa-miR-4531, hsa-miR-8071, hsa-miR-302c-3p, hsa-miR-6862-3p, hsa-miR-20a-5p, hsa-miR-520d-3p, hsa-miR-4667-3p, hsa-miR-302d-3p, hsa-miR-512-3p, hsa-miR-3162-3p, hsa-miR-20b-5p, hsa-miR-520h, hsa-miR-8080, hsa-miR-6880-5p, hsa-miR-3620-3p, hsa-miR-4434, hsa-miR-150-5p, hsa-miR-125a-3p, hsa-miR-106b-5p, hsa-miR-4469, hsa-miR-103a-2-5p, hsa-miR-6829-3p,
hsa-miR-302e, hsa-miR-6784-3p, hsa-miR-5703, hsa-miR-520a-3p, hsa-miR-6821-3p, hsa-miR-17-5p, hsa-miR-520e-3p, hsa-miR-520b-3p, hsa-miR-302a-3p, hsa-miR-520c-3p, hsa-miR-106a-5p, hsa-miR-526b-3p, hsa-miR-186-3p, hsa-miR-4790-3p
